Phenotype: hermaphrodite morphology variant
Species: Caenorhabditis elegans
Database: WormBase phenotype annotations
Description: Animals exhibit variations in the outcome of morphogenic processes required for formation or proper placement of sex-specific structures that distinguish the animal as a hermaphrodite in the population, from that observed for control hermaphrodites.
Identifier: WBPhenotype:0001025
Parent terms: is a sexually dimorphic morphology variant; is a organismal phenotype

Genes whose perturbation gives this phenotype (5):
- lin-40 (DIOX_N domain-containing protein;ELM2 domain-containing protein): (allele) WB:WBVar00144610
- tra-1 (Sex-determining transformer protein 1): (allele) WBPaper00000178
- tra-2 (Sex-determining transformer protein 2): (allele) WBPaper00000178; (allele) WBPaper00053589
- tra-3 (Calpain-5): (allele) WBPaper00000178
- xol-1 (XO lethal protein 1): (allele) WBPaper00053589
